# acylglycerol catabolic process

Organism: Danio rerio
Source: Gene Ontology annotations
Aspect: biological process
Evidence codes: IBA biological aspect of ancestor; IEA electronic annotation; ISS sequence or structural similarity

The chemical reactions and pathways resulting in the breakdown of acylglycerol, any mono-, di- or triester of glycerol with (one or more) fatty acids.

Genes annotated directly (5):
- abhd6b (abhydrolase domain containing 6, acylglycerol lipase b): involved in, IBA; IEA
- abhd12 (abhydrolase domain containing 12, lysophospholipase): involved in, ISS
- abhd2b (abhydrolase domain containing 2, acylglycerol lipase b): involved in, ISS; IBA
- abhd6a (abhydrolase domain containing 6, acylglycerol lipase a): involved in, IBA; IEA
- abhd2a (abhydrolase domain containing 2, acylglycerol lipase a): involved in, ISS; IBA

Further genes annotated to more specific terms (6):
- lpl2a (lipoprotein lipase 2 a)
- lplb (lipoprotein lipase b)
- daglb (diacylglycerol lipase, beta)
- si:ch211-117n7.6 (si:ch211-117n7.6)
- lipea (lipase E, hormone sensitive type a)
- lipeb (lipase E, hormone sensitive type b)

Identifier: GO:0046464
Synonyms: acylglycerol breakdown; acylglycerol catabolism; acylglycerol degradation
Parent terms: is a acylglycerol metabolic process; is a neutral lipid catabolic process; is a glycerolipid catabolic process
Child terms with annotated genes: triglyceride catabolic process (4); diacylglycerol catabolic process (1); monoacylglycerol catabolic process (2)
